Organism: Mus musculus
Source: Alliance of Genome Resources curated wild-type expression (part 2 of 3)
Aspect: anatomical structure

Genes expressed here, continued:
- Acaca: (TS23, RNA in situ) PMID:21267068
- AU021063: (TS23, RNA in situ) PMID:21267068
- Draxin: (TS23, RNA in situ) PMID:21267068
- Slc4a8: (TS23, RNA in situ) PMID:21267068
- Moap1: (TS23, RNA in situ) PMID:21267068
- Ube2ql1: (TS23, RNA in situ) PMID:21267068
- Vwa5b2: (TS23, RNA in situ) PMID:21267068
- Zfhx3: (TS23, RNA in situ) PMID:21267068
- Garnl3: (TS23, RNA in situ) PMID:21267068
- Zscan20: (TS23, RNA in situ) PMID:21267068
- Galnt17: (TS23, RNA in situ) PMID:21267068
- Kbtbd11: (TS23, RNA in situ) PMID:21267068
- Tas2r143: (TS23, RNA in situ) PMID:21267068
- Tbc1d8 (TBC1 domain family, member 8): (TS23, RNA in situ) PMID:21267068
- Idi1: (TS23, RNA in situ) PMID:21267068
- Phf14: (TS23, RNA in situ) PMID:21267068
- Iah1: (TS23, RNA in situ) PMID:21267068
- Snap25: (TS23, RNA in situ) PMID:21267068
- Atp8a2: (TS23, RNA in situ) PMID:21267068
- Hmg20a (high mobility group 20A): (TS23, RNA in situ) PMID:21267068
- Slc45a3: (TS23, RNA in situ) PMID:21267068
- Rgs7: (TS23, RNA in situ) PMID:21267068
- Ralgps2: (TS23, RNA in situ) PMID:21267068
- Pcgf1 (polycomb group ring finger 1): (TS19, RNA in situ) PMID:11287196; (TS23, RNA in situ) PMID:21267068
- Usp22: (TS23, RNA in situ) PMID:21267068
- Apc: (TS23, RNA in situ) PMID:21267068
- Ngfr: (TS23, RNA in situ) PMID:21267068
- Cmpk2: (TS23, RNA in situ) PMID:21267068
- Smad4: (TS23, RNA in situ) PMID:21267068
- Tnks: (TS23, RNA in situ) PMID:21267068
- Pla2g5: (TS23, RNA in situ) PMID:21267068
- Nwd2 (NACHT and WD repeat domain containing 2): (TS23, RNA in situ) PMID:21267068
- Onecut3: (TS23, RNA in situ) PMID:21267068
- Fbxo45: (TS23, RNA in situ) PMID:21267068
- Lancl1: (TS23, RNA in situ) PMID:21267068
- Brap (BRCA1 associated protein): (TS23, RNA in situ) PMID:21267068
- Rps6kl1: (TS23, RNA in situ) PMID:21267068
- Lztr1: (TS23, RNA in situ) PMID:21267068
- Mir452: (TS23, RNA in situ) PMID:21267068
- Smarca4: (TS23, RNA in situ) PMID:21267068
- Akt3: (TS23, RNA in situ) PMID:21267068
- D630045J12Rik: (TS23, RNA in situ) PMID:21267068
- Diablo: (TS23, RNA in situ) PMID:21267068
- Stim1: (TS23, RNA in situ) PMID:21267068
- Gm6676: (TS23, RNA in situ) PMID:21267068
- Atp6v0b: (TS23, RNA in situ) PMID:21267068
- Apba1: (TS23, RNA in situ) PMID:21267068
- Psme3ip1: (TS23, RNA in situ) PMID:21267068
- Mrgpre: (TS23, RNA in situ) PMID:21267068
- Kif21a: (TS23, RNA in situ) PMID:21267068
- Scn5a: (TS23, RNA in situ) PMID:21267068
- Akap6: (TS23, RNA in situ) PMID:21267068
- Atp13a2: (TS23, RNA in situ) PMID:21267068
- Rtn4rl2: (TS23, RNA in situ) PMID:21267068
- Amy: (TS23, RNA in situ) PMID:21267068
- Gnaz: (TS23, RNA in situ) PMID:21267068
- Ubac1: (TS19, RNA in situ) PMID:26303204; (TS23, RNA in situ) PMID:21267068; 1 more
- Fdft1 (farnesyl diphosphate farnesyl transferase 1): (TS23, RNA in situ) PMID:21267068
- Rxrg: (TS23, RNA in situ) PMID:21267068
- Ednrb: (TS23, RNA in situ) PMID:21267068; (TS19, knock-in reporter) PMID:12812796; 2 more
- Khdc3: (TS23, RNA in situ) PMID:21267068
- Tmem50b (transmembrane protein 50B): (TS23, RNA in situ) PMID:21267068
- Smyd2: (TS23, RNA in situ) PMID:21267068
- Arpc5l: (TS23, RNA in situ) PMID:21267068
- Zfp954: (TS23, RNA in situ) PMID:21267068
- Mir679 (microRNA 679): (TS23, RNA in situ) PMID:21267068
- Irx1: (TS21, RNA in situ) PMID:15253936
- Wdr7 (WD repeat domain 7): (TS23, RNA in situ) PMID:21267068
- Gng2: (TS23, RNA in situ) PMID:21267068
- Lysmd4: (TS23, RNA in situ) PMID:21267068
- Rbm48: (TS23, RNA in situ) PMID:21267068
- Fnbp1l: (TS23, RNA in situ) PMID:21267068
- Osbpl8: (TS23, RNA in situ) PMID:21267068
- Zeb1: (TS19, knock-in reporter) PMID:16598713; (TS17, knock-in reporter) PMID:16598713
- Thsd7b: (TS21, RNA in situ) PMID:16139508
- Ppp1r18: (TS23, RNA in situ) PMID:21267068
- Ap3s2: (TS23, RNA in situ) PMID:21267068
- Abcg4: (TS23, RNA in situ) PMID:21267068
- Gripap1: (TS23, RNA in situ) PMID:21267068
- Cbarp: (TS23, RNA in situ) PMID:21267068
- Tafa4: (TS23, RNA in situ) PMID:21267068
- Cbln2: (TS23, RNA in situ) PMID:21267068
- Mad2l2: (TS23, RNA in situ) PMID:21267068
- Serinc1: (TS23, RNA in situ) PMID:21267068
- Fasn (fatty acid synthase): (TS23, RNA in situ) PMID:21267068
- Amy1: (TS23, RNA in situ) PMID:21267068
- Ist1: (TS23, RNA in situ) PMID:21267068
- Plekha5: (TS23, RNA in situ) PMID:21267068
- Cyb5rl: (TS23, RNA in situ) PMID:21267068
- Eif4g3 (eukaryotic translation initiation factor 4 gamma, 3): (TS23, RNA in situ) PMID:21267068
- Six2: (TS23, RNA in situ) PMID:21267068
- Tln2: (TS23, RNA in situ) PMID:21267068
- Nlrp4c: (TS23, RNA in situ) PMID:21267068
- Rapgef6: (TS23, RNA in situ) PMID:21267068
- Dpp6: (TS23, RNA in situ) PMID:21267068
- Zmym3 (zinc finger, MYM-type 3): (TS23, RNA in situ) PMID:21267068
- Ric8a: (TS17, knock-in reporter) PMID:12971991; (TS23, RNA in situ) PMID:21267068; 2 more
- 2610042L04Rik: (TS23, RNA in situ) PMID:21267068
- Ccl2: (TS23, RNA in situ) PMID:21267068
- Cacnb3: (TS23, RNA in situ) PMID:21267068
- Sox12: (TS23, RNA in situ) PMID:21267068
- Rhebl1: (TS23, RNA in situ) PMID:21267068
- Mien1: (TS23, RNA in situ) PMID:21267068
- Ptprs (protein tyrosine phosphatase receptor type S): (TS23, RNA in situ) PMID:21267068
- Celf3 (CUGBP, Elav-like family member 3): (TS23, RNA in situ) PMID:21267068
- Ttbk2: (TS23, RNA in situ) PMID:21267068
- Echdc1: (TS23, RNA in situ) PMID:21267068
- Slco5a1: (TS23, RNA in situ) PMID:21267068
- Rit2: (TS23, RNA in situ) PMID:21267068
- Csmd2: (TS23, RNA in situ) PMID:21267068
- Abhd11: (TS23, RNA in situ) PMID:21267068
- Bcas2: (TS23, RNA in situ) PMID:21267068
- Got1: (TS23, RNA in situ) PMID:21267068
- Htr3b: (TS23, RNA in situ) PMID:21267068
- Vav3: (TS23, RNA in situ) PMID:21267068
- Septin3: (TS23, RNA in situ) PMID:21267068
- Sybu: (TS23, RNA in situ) PMID:21267068
- Cend1: (TS23, RNA in situ) PMID:21267068
- Crat (carnitine acetyltransferase): (TS23, RNA in situ) PMID:21267068
- Mef2c: (TS23, RNA in situ) PMID:21267068
- S100a10: (TS17, RNA in situ) PMID:15979417; (TS23, RNA in situ) PMID:21267068
- Rtl8b: (TS23, RNA in situ) PMID:21267068
- Prkar2b: (TS23, RNA in situ) PMID:21267068
- Rnf38: (TS23, RNA in situ) PMID:21267068
- Lalba: (TS23, RNA in situ) PMID:21267068
- Rimklb: (TS23, RNA in situ) PMID:21267068
- Armcx1: (TS23, RNA in situ) PMID:21267068
- Smurf1 (SMAD specific E3 ubiquitin protein ligase 1): (TS23, RNA in situ) PMID:21267068
- Bex1: (TS23, RNA in situ) PMID:21267068
- Cxcl14: (TS17, RNA in situ) PMID:21038449
- Klhl18: (TS23, RNA in situ) PMID:21267068
- Syngr3: (TS23, RNA in situ) PMID:21267068
- Spock1: (TS23, RNA in situ) PMID:21267068
- Zfyve27: (TS23, RNA in situ) PMID:21267068
- Pmm1: (TS23, RNA in situ) PMID:21267068
- Slc13a2: (TS23, RNA in situ) PMID:21267068
- Acat2: (TS23, RNA in situ) PMID:21267068
- Rnf138: (TS23, RNA in situ) PMID:21267068
- Magi3: (TS23, RNA in situ) PMID:21267068
- Psme4: (TS23, RNA in situ) PMID:21267068
- Trim2: (TS23, RNA in situ) PMID:21267068
- Phf6: (TS23, RNA in situ) PMID:21267068
- Txlnb: (TS23, RNA in situ) PMID:21267068
- Ube2g1: (TS23, RNA in situ) PMID:21267068
- Magec2: (TS23, RNA in situ) PMID:21267068
- Fam89b: (TS23, RNA in situ) PMID:21267068
- Slc38a1: (TS23, RNA in situ) PMID:21267068
- Selenow: (TS23, RNA in situ) PMID:21267068
- Ckm: (TS23, RNA in situ) PMID:21267068
- Acvr2b: (TS23, RNA in situ) PMID:21267068
- Fgd4: (TS23, RNA in situ) PMID:21267068
- Zfp972: (TS23, RNA in situ) PMID:21267068
- Nt5m: (TS23, RNA in situ) PMID:21267068
- Lrrn2: (TS23, RNA in situ) PMID:21267068; (TS17, RNA in situ) PMID:18848646
- Riok3: (TS23, RNA in situ) PMID:21267068
- Sarm1: (TS23, RNA in situ) PMID:21267068
- Dcun1d5: (TS23, RNA in situ) PMID:21267068
- C2cd2l: (TS23, RNA in situ) PMID:21267068
- Mmd2: (TS23, RNA in situ) PMID:21267068
- Arhgdig: (TS23, RNA in situ) PMID:21267068
- Ehd3 (EH-domain containing 3): (TS23, RNA in situ) PMID:21267068
- Cadm1: (TS23, RNA in situ) PMID:21267068
- Syt5: (TS23, RNA in situ) PMID:21267068
- Gramd4: (TS23, RNA in situ) PMID:21267068
- Klhdc8a (kelch domain containing 8A): (TS23, RNA in situ) PMID:21267068
- E030030I06Rik: (TS23, RNA in situ) PMID:21267068
- Ankrd46: (TS23, RNA in situ) PMID:21267068
- Dhrs1: (TS23, RNA in situ) PMID:21267068
- Prkg1: (TS23, RNA in situ) PMID:21267068
- Zfat: (TS23, RNA in situ) PMID:21267068
- Osbpl9: (TS23, RNA in situ) PMID:21267068
- Slc25a30: (TS23, RNA in situ) PMID:21267068
- Nav1: (TS23, RNA in situ) PMID:21267068
- Il17d: (TS23, RNA in situ) PMID:21267068
- Trp53bp1: (TS23, RNA in situ) PMID:21267068
- Lss: (TS23, RNA in situ) PMID:21267068
- Ugt1a6b: (TS23, RNA in situ) PMID:21267068
- Brinp1: (TS23, RNA in situ) PMID:21267068
- Stra8: (TS23, RNA in situ) PMID:21267068
- Rab11fip4: (TS23, RNA in situ) PMID:21267068
- Gdpd1: (TS23, RNA in situ) PMID:21267068
- Lancl2: (TS23, RNA in situ) PMID:21267068
- Gm9387: (TS23, RNA in situ) PMID:21267068
- Hspb8: (TS23, RNA in situ) PMID:22213583; (TS23, RNA in situ) PMID:21267068
- Fgf1: (TS23, RNA in situ) PMID:21267068
- Ubr3: (TS23, RNA in situ) PMID:21267068
- Rhoh: (TS23, RNA in situ) PMID:21267068
- Gpc6: (TS21, RNA in situ) PMID:10480909
- Praf2: (TS23, RNA in situ) PMID:21267068
- Slc16a2: (TS23, RNA in situ) PMID:21267068
- Eloc: (TS23, RNA in situ) PMID:21267068
- Atp6v1c1: (TS23, RNA in situ) PMID:21267068
- Xpr1: (TS23, RNA in situ) PMID:21267068
- Ccm2: (TS23, RNA in situ) PMID:21267068
- Rtn4: (TS23, RNA in situ) PMID:21267068
- Nrp1: (TS18, RNA in situ) PMID:8748368; (TS18, immunohistochemistry) PMID:8748368
- Mmp15: (TS23, RNA in situ) PMID:21267068
- Ube2d1 (ubiquitin-conjugating enzyme E2D 1): (TS23, RNA in situ) PMID:21267068
- Lep: (TS23, RNA in situ) PMID:21267068
- Churc1: (TS23, RNA in situ) PMID:21267068
- Cd59a: (TS23, RNA in situ) PMID:21267068
- Fastkd5: (TS23, RNA in situ) PMID:21267068
- Thsd7a: (TS23, RNA in situ) PMID:21267068
- Fdps (farnesyl diphosphate synthetase): (TS23, RNA in situ) PMID:21267068
- Mapk8: (TS23, RNA in situ) PMID:21267068
- Camkk2: (TS23, RNA in situ) PMID:21267068
- Prxl2a: (TS23, RNA in situ) PMID:21267068
- Idh1 (isocitrate dehydrogenase 1 (NADP+), soluble): (TS23, RNA in situ) PMID:21267068
- Dpysl3: (TS23, RNA in situ) PMID:21267068
- Ica1: (TS23, RNA in situ) PMID:21267068
- Abt1: (TS23, RNA in situ) PMID:21267068
- Fam241b: (TS23, RNA in situ) PMID:21267068
- Vps37c: (TS23, RNA in situ) PMID:21267068
- Bmerb1: (TS23, RNA in situ) PMID:21267068
- C130070B15Rik: (TS23, RNA in situ) PMID:21267068
- Rpl35a (ribosomal protein L35A): (TS23, RNA in situ) PMID:21267068
- Usp32: (TS23, RNA in situ) PMID:21267068
- Satb1: (TS23, RNA in situ) PMID:21267068
- Purg (purine-rich element binding protein G): (TS23, RNA in situ) PMID:21267068
- Vash1: (TS23, RNA in situ) PMID:21267068
- Tspan32 (tetraspanin 32): (TS23, RNA in situ) PMID:21267068
- Gm3099: (TS23, RNA in situ) PMID:21267068
- Plcxd2: (TS23, RNA in situ) PMID:21267068
- Tmem35a: (TS23, RNA in situ) PMID:21267068
- Cacybp: (TS23, RNA in situ) PMID:21267068
- Avil: (TS27, RNA in situ) PMID:18160648; (TS23, RNA in situ) PMID:21267068
- Sc5d: (TS23, RNA in situ) PMID:21267068
- Atp5if1: (TS23, RNA in situ) PMID:21267068
- Slc22a12: (TS23, RNA in situ) PMID:21267068
- Mir138-2 (microRNA 138-2): (TS23, RNA in situ) PMID:21267068
- Arl11 (ADP-ribosylation factor-like 11): (TS23, RNA in situ) PMID:21267068
- Fam171b: (TS23, RNA in situ) PMID:21267068
- Asic3 (acid-sensing ion channel 3): (TS23, RNA in situ) PMID:21267068
- Cdkn2a: (TS23, RNA in situ) PMID:21267068
- Gpr85: (TS23, RNA in situ) PMID:21267068
- Tppp3: (TS23, RNA in situ) PMID:21267068
- Padi3 (peptidyl arginine deiminase, type III): (TS23, RNA in situ) PMID:21267068
- Mettl25: (TS23, RNA in situ) PMID:21267068
- Gpc2: (TS23, RNA in situ) PMID:21267068
- Ttc9b: (TS23, RNA in situ) PMID:21267068
- Trpv2 (transient receptor potential cation channel, subfamily V, member 2): (TS23, RNA in situ) PMID:21267068
- Scd3: (TS23, RNA in situ) PMID:21267068
- Abhd5: (TS23, RNA in situ) PMID:21267068
- Kif3c: (TS23, RNA in situ) PMID:21267068
- Atl2: (TS23, RNA in situ) PMID:21267068
- Pcyox1: (TS23, RNA in situ) PMID:21267068
- Sall3: (TS16, RNA in situ) PMID:11231076
- Gapvd1: (TS23, RNA in situ) PMID:21267068
- R3hdm2: (TS23, RNA in situ) PMID:21267068
- Sv2b: (TS23, RNA in situ) PMID:21267068
- Lifr: (TS23, RNA in situ) PMID:21267068
- Slc25a22 (solute carrier family 25 (mitochondrial carrier, glutamate), member 22): (TS23, RNA in situ) PMID:21267068
- Acsl6: (TS23, RNA in situ) PMID:21267068
- Fjx1: (TS22, RNA in situ) PMID:16145673
- Melk: (TS23, RNA in situ) PMID:21267068
- Herc2: (TS23, RNA in situ) PMID:21267068
- Klf7: (TS23, RNA in situ) PMID:21267068
- Ntrk3: (TS21, immunohistochemistry) PMID:10207144; (TS17, RNA in situ) PMID:18848646
- Sod2: (TS23, RNA in situ) PMID:21267068
- Mir665: (TS23, RNA in situ) PMID:21267068
- Pcdh10: (TS23, RNA in situ) PMID:21267068
- Tubb3: (TS17, immunohistochemistry) PMID:24839873; (TS17, immunohistochemistry) PMID:9362461; 4 more
- Psma1: (TS23, RNA in situ) PMID:21267068
- Myt1: (TS21, RNA in situ) PMID:24214099; (TS23, RNA in situ) PMID:21267068; 1 more
- Fam199x: (TS23, RNA in situ) PMID:21267068
- Esrra: (TS23, RNA in situ) PMID:9256346; (TS21, RNA in situ) PMID:9256346
- Galnt14: (TS23, RNA in situ) PMID:21267068
- Slc2a10: (TS23, RNA in situ) PMID:21267068
- Th: (TS23, RNA in situ) PMID:21267068
- Slc25a27: (TS23, RNA in situ) PMID:21267068
- Astn2: (TS23, RNA in situ) PMID:21267068
- Fbxl2: (TS23, RNA in situ) PMID:21267068
- Enox1: (TS23, RNA in situ) PMID:21267068
- Tbc1d19 (TBC1 domain family, member 19): (TS23, RNA in situ) PMID:21267068
- Cetn3: (TS23, RNA in situ) PMID:21267068
- Ndrg4: (TS23, RNA in situ) PMID:21267068
- Mir297a-2: (TS23, RNA in situ) PMID:21267068
- Idh3a: (TS23, RNA in situ) PMID:21267068
- Camsap2: (TS23, RNA in situ) PMID:21267068
- Rab3d: (TS23, RNA in situ) PMID:21267068
- Fhod1: (TS23, RNA in situ) PMID:21267068
- Cacna2d1: (TS23, RNA in situ) PMID:21267068
- Dnajb6: (TS23, RNA in situ) PMID:21267068
- Sike1: (TS23, RNA in situ) PMID:21267068
- Mafb: (TS23, RNA in situ) PMID:21267068
- Apc2: (TS23, RNA in situ) PMID:21267068
- Map2k4: (TS23, RNA in situ) PMID:21267068
- Kif3b: (TS23, RNA in situ) PMID:21267068
- Lpin1: (TS23, RNA in situ) PMID:21267068
- Ppp1r1c: (TS21, RNA in situ) PMID:16139508; (TS23, RNA in situ) PMID:21267068
- Scn8a: (TS23, RNA in situ) PMID:21267068
- Cspp1: (TS23, RNA in situ) PMID:21267068
- Tmem145: (TS23, RNA in situ) PMID:21267068
- Slc7a4: (TS23, RNA in situ) PMID:21267068
- Gpr137: (TS23, RNA in situ) PMID:21267068
- Wnt5b: (TS23, RNA in situ) PMID:21267068
- Dach1: (TS19, RNA in situ) PMID:9651501; (TS17, RNA in situ) PMID:9651501; 1 more
- Marchf1: (TS23, RNA in situ) PMID:21267068
- Postn: (TS21, immunohistochemistry) PMID:18040074; (TS24, immunohistochemistry) PMID:18040074; 2 more
- Osbpl3: (TS23, RNA in situ) PMID:21267068
- Mllt11: (TS17, RNA in situ) PMID:24839873; (TS23, RNA in situ) PMID:21267068
- Tafa5: (TS23, RNA in situ) PMID:21267068
- Coa5: (TS23, RNA in situ) PMID:21267068
- Mvp: (TS23, RNA in situ) PMID:21267068
- Wdr37: (TS23, RNA in situ) PMID:21267068
- Trio: (TS23, RNA in situ) PMID:21267068
- Snx18: (TS23, RNA in situ) PMID:21267068
- Scrg1: (TS23, RNA in situ) PMID:21267068
- Vps29: (TS23, RNA in situ) PMID:21267068
- Nap1l2: (TS23, RNA in situ) PMID:21267068
- Ube2j1: (TS23, RNA in situ) PMID:21267068
- Ywhab: (TS23, RNA in situ) PMID:21267068
- Mmgt1 (membrane magnesium transporter 1): (TS23, RNA in situ) PMID:21267068
- A330009N23Rik: (TS23, RNA in situ) PMID:21267068
- Mir669a-12: (TS23, RNA in situ) PMID:21267068
- Emb: (TS23, RNA in situ) PMID:21267068
- Gng3: (TS23, RNA in situ) PMID:21267068
- Patz1: (TS23, RNA in situ) PMID:21267068
- Rab21: (TS23, RNA in situ) PMID:21267068
- Prdm15: (TS23, RNA in situ) PMID:21267068
- Acaa1a: (TS23, RNA in situ) PMID:21267068
- Kif13b: (TS23, RNA in situ) PMID:21267068
- Tmem184c: (TS23, RNA in situ) PMID:21267068
- Adam23: (TS23, RNA in situ) PMID:21267068
- Zfp2: (TS23, RNA in situ) PMID:21267068
- Immt: (TS23, RNA in situ) PMID:21267068
- Tapbp: (TS23, RNA in situ) PMID:21267068
- Cyp17a1 (cytochrome P450, family 17, subfamily a, polypeptide 1): (TS26, immunohistochemistry) PMID:7588260
- Hoxb4: (TS23, RNA in situ) PMID:21267068
- Chga: (TS23, RNA in situ) PMID:21267068
- Nap1l3: (TS23, RNA in situ) PMID:21267068
- Abhd17c: (TS23, RNA in situ) PMID:21267068
- Agps: (TS23, RNA in situ) PMID:21267068
- Otx1: (TS23, RNA in situ) PMID:21267068
- Nfrkb: (TS23, RNA in situ) PMID:21267068
- Dicer1: (TS23, RNA in situ) PMID:21267068
- Vps8: (TS23, RNA in situ) PMID:21267068
- Zfp462: (TS19, RNA in situ) PMID:17207666; (TS23, RNA in situ) PMID:21267068
- Adipor2 (adiponectin receptor 2): (TS23, RNA in situ) PMID:15939384; (TS23, RNA in situ) PMID:21267068; 1 more
- Tmem179: (TS23, RNA in situ) PMID:21267068
- Srpk2: (TS23, RNA in situ) PMID:21267068
- Mapk3 (mitogen-activated protein kinase 3): (TS17, immunohistochemistry) PMID:12925581
- Ate1: (TS23, RNA in situ) PMID:21267068
- Cdk16: (TS23, RNA in situ) PMID:21267068
- Trnp1: (TS23, RNA in situ) PMID:21267068
- Sel1l3: (TS23, RNA in situ) PMID:21267068
- Chrm2: (TS23, RNA in situ) PMID:21267068
- Tspan17 (tetraspanin 17): (TS23, RNA in situ) PMID:21267068
- Gabarapl1 (GABA type A receptor associated protein like 1): (TS23, RNA in situ) PMID:21267068
- Chst15: (TS23, RNA in situ) PMID:21267068
- Homer2: (TS23, RNA in situ) PMID:21267068
- Nckap1 (NCK-associated protein 1): (TS23, RNA in situ) PMID:21267068
- Osbpl6: (TS23, RNA in situ) PMID:21267068
- Clcn3 (chloride channel, voltage-sensitive 3): (TS23, RNA in situ) PMID:21267068; (TS22, RNA in situ) PMID:7665160
- 9330159H11Rik: (TS23, RNA in situ) PMID:21267068
- Ndfip1: (TS23, RNA in situ) PMID:21267068
- Serinc3: (TS23, RNA in situ) PMID:21267068
- Schip1: (TS23, RNA in situ) PMID:21267068
- Mbp: (TS23, RNA in situ) PMID:21267068
- Ckb (creatine kinase, brain): (TS23, RNA in situ) PMID:21267068
- Slc36a1 (solute carrier family 36 (proton/amino acid symporter), member 1): (TS23, RNA in situ) PMID:21267068
- Nop14: (TS23, RNA in situ) PMID:21267068
- Bglap3: (TS23, RNA in situ) PMID:21267068
- Nrp2 (neuropilin 2): (TS23, RNA in situ) PMID:21267068
- Gtf2h5: (TS23, RNA in situ) PMID:21267068
- Malt1: (TS23, RNA in situ) PMID:21267068
- Brd2: (TS23, RNA in situ) PMID:21267068
- Lingo1: (TS17, RNA in situ) PMID:18848646
- Lonrf2: (TS23, RNA in situ) PMID:21267068
- Spag9: (TS23, RNA in situ) PMID:21267068
- Pirt: (TS23, RNA in situ) PMID:21267068; (TS21, RNA in situ) PMID:16139508
- Krt2: (TS23, RNA in situ) PMID:21267068
- Trim62: (TS23, RNA in situ) PMID:21267068
- Cyp2ab1: (TS23, RNA in situ) PMID:21267068
- Tmem45b: (TS23, RNA in situ) PMID:21267068
- Zfp459: (TS23, RNA in situ) PMID:21267068
- Prune2: (TS23, RNA in situ) PMID:21267068
- Casp3: (TS22, immunohistochemistry) PMID:22048155; (TS22, immunohistochemistry) PMID:22048169
- Ntng2: (TS23, RNA in situ) PMID:21267068
- Hes1: (TS17, immunohistochemistry) PMID:16508307
- Camk2g: (TS23, RNA in situ) PMID:21267068
- Nyap1: (TS23, RNA in situ) PMID:21267068
- Stx2: (TS23, RNA in situ) PMID:21267068
- Zfp57 (zinc finger protein 57): (TS23, RNA in situ) PMID:21267068
- Celf4: (TS23, RNA in situ) PMID:21267068
- Prrc2b: (TS23, RNA in situ) PMID:21267068
- Serpine2: (TS23, RNA in situ) PMID:21267068
- Ppm1a: (TS23, RNA in situ) PMID:21267068
- Slc22a4: (TS23, RNA in situ) PMID:21267068
- Fhod3: (TS23, RNA in situ) PMID:21267068
- Ppfia3: (TS23, RNA in situ) PMID:21267068
- Cab39: (TS23, RNA in situ) PMID:21267068
- Gabbr1: (TS23, RNA in situ) PMID:21267068
- Ppp1r2: (TS23, RNA in situ) PMID:21267068
- Creld1: (TS23, RNA in situ) PMID:21267068
- Cobl: (TS23, RNA in situ) PMID:21267068
- Klhl20 (kelch-like 20): (TS23, RNA in situ) PMID:21267068
- Mir183: (TS23, RNA in situ) PMID:21267068
- Ckmt1: (TS23, RNA in situ) PMID:21267068
- Gm16434: (TS23, RNA in situ) PMID:21267068
- Cdc7: (TS23, RNA in situ) PMID:21267068
- Calb1: (TS23, RNA in situ) PMID:21267068
- Rab4a: (TS23, RNA in situ) PMID:21267068
- Wasf1: (TS23, RNA in situ) PMID:21267068
- Mir669a-4: (TS23, RNA in situ) PMID:21267068
- Cxadr: (TS23, RNA in situ) PMID:21267068
- Ndufa1: (TS23, RNA in situ) PMID:21267068
- Trrap: (TS23, RNA in situ) PMID:21267068
- Phox2a: (TS17, RNA in situ) PMID:8922421; (TS17, RNA in situ) PMID:11784044; 8 more
- Orc5: (TS23, RNA in situ) PMID:21267068
- Wsb2 (WD repeat and SOCS box-containing 2): (TS23, RNA in situ) PMID:21267068
- Ttyh1: (TS23, RNA in situ) PMID:21267068
- Smdt1: (TS23, RNA in situ) PMID:21267068
- Ccdc188: (TS23, RNA in situ) PMID:21267068
- Firre: (TS23, RNA in situ) PMID:21267068
- Agap1: (TS23, RNA in situ) PMID:21267068
- Dynlt3: (TS23, RNA in situ) PMID:21267068
- Nsf: (TS23, RNA in situ) PMID:21267068
- Gadd45a: (TS17, RNA in situ) PMID:21843656
- Slc67a1: (TS23, RNA in situ) PMID:21267068
- Ube2e1: (TS23, RNA in situ) PMID:21267068
- Mapre2: (TS23, RNA in situ) PMID:21267068
- Hcfc1r1 (host cell factor C1 regulator 1 (XPO1-dependent)): (TS23, RNA in situ) PMID:21267068
- Fuca2: (TS23, RNA in situ) PMID:21267068
- Rimoc1: (TS23, RNA in situ) PMID:21267068
- Ccer1: (TS23, RNA in situ) PMID:21267068
- Arnt2: (TS23, RNA in situ) PMID:21267068
- Slc9a9 (solute carrier family 9 (sodium/hydrogen exchanger), member 9): (TS23, RNA in situ) PMID:21267068
- Frmpd2: (TS23, RNA in situ) PMID:21267068
- Reep5: (TS23, RNA in situ) PMID:21267068
- Fry: (TS23, RNA in situ) PMID:21267068
- Acox1: (TS23, RNA in situ) PMID:21267068
- Cmtm5: (TS23, RNA in situ) PMID:21267068
- Ier3ip1: (TS23, RNA in situ) PMID:21267068
- Tlx3: (TS16, RNA in situ) PMID:7747804
- Avl9 (AVL9 cell migration associated): (TS23, RNA in situ) PMID:21267068
- Adipor1: (TS20, RNA in situ) PMID:15939384; (TS23, RNA in situ) PMID:15939384
- Asic2: (TS23, RNA in situ) PMID:21267068
- Hspa4l: (TS23, RNA in situ) PMID:21267068
- Dkk1: (TS23, RNA in situ) PMID:21267068
- Myf6: (TS23, RNA in situ) PMID:21267068
- Mrps27: (TS23, RNA in situ) PMID:21267068
- Hpca: (TS23, RNA in situ) PMID:21267068
- Prkar1a: (TS23, RNA in situ) PMID:21267068
- Kctd20: (TS23, RNA in situ) PMID:21267068
- Synj1: (TS23, RNA in situ) PMID:21267068
- Smad2: (TS23, RNA in situ) PMID:21267068; (TS17, immunohistochemistry) PMID:12799085
- Ankrd13c: (TS23, RNA in situ) PMID:21267068
- Vit: (TS23, RNA in situ) PMID:21267068
- Plxna3: (TS23, RNA in situ) PMID:21267068
- Mir669a-9: (TS23, RNA in situ) PMID:21267068
- Slc25a46: (TS23, RNA in situ) PMID:21267068
- Akr1b8: (TS23, RNA in situ) PMID:21267068
- Zkscan1: (TS23, RNA in situ) PMID:21267068
- Entpd3: (TS23, RNA in situ) PMID:21267068
- Slc39a3: (TS23, RNA in situ) PMID:21267068
- Asns: (TS23, RNA in situ) PMID:21267068
- Cinp: (TS23, RNA in situ) PMID:21267068
- Prpsap2: (TS23, RNA in situ) PMID:21267068
- 4930555G01Rik: (TS23, RNA in situ) PMID:21267068
- Gnb4: (TS23, RNA in situ) PMID:21267068
- Pcbp3: (TS23, RNA in situ) PMID:21267068
- Etos1: (TS23, RNA in situ) PMID:21267068
- Actl6b (actin-like 6B): (TS23, RNA in situ) PMID:21267068
- Kcnb2: (TS23, RNA in situ) PMID:21267068
- Ntm (neurotrimin): (TS23, RNA in situ) PMID:21267068
- Arhgap44: (TS23, RNA in situ) PMID:21267068
- Chgb: (TS23, RNA in situ) PMID:21267068
- Jph4: (TS23, RNA in situ) PMID:21267068
- Arpp21: (TS23, RNA in situ) PMID:21267068
- Dmxl2: (TS23, RNA in situ) PMID:21267068
- A930018M24Rik: (TS23, RNA in situ) PMID:21267068
- Pcmtd1: (TS23, RNA in situ) PMID:21267068
- Arhgap12: (TS23, RNA in situ) PMID:21267068
- Polr2e: (TS23, RNA in situ) PMID:21267068
- Trappc4: (TS23, RNA in situ) PMID:21267068
- Gigyf1: (TS23, RNA in situ) PMID:21267068
- Rab30: (TS23, RNA in situ) PMID:21267068
- Rgcc: (TS23, RNA in situ) PMID:21267068
- Parvb: (TS23, RNA in situ) PMID:21267068
- Sbf1: (TS23, RNA in situ) PMID:21267068
- Acvr1b: (TS23, RNA in situ) PMID:21267068
- Urb2: (TS23, RNA in situ) PMID:21267068
- Mir669a-5: (TS23, RNA in situ) PMID:21267068
- Porcn: (TS23, RNA in situ) PMID:21267068
- Aacs: (TS23, RNA in situ) PMID:21267068
- Gpr26: (TS23, RNA in situ) PMID:21267068
- Zbed6: (TS23, RNA in situ) PMID:21267068
- Flot1: (TS23, RNA in situ) PMID:21267068
- Dcx: (TS23, RNA in situ) PMID:21267068
- Jup: (TS23, RNA in situ) PMID:21267068
- Slc4a3: (TS23, RNA in situ) PMID:21267068
- Slitrk3: (TS23, RNA in situ) PMID:21267068
- Pisd-ps3: (TS23, RNA in situ) PMID:21267068
- Kdm4b: (TS23, RNA in situ) PMID:21267068
- Sars1: (TS23, RNA in situ) PMID:21267068
- Comt: (TS23, RNA in situ) PMID:21267068
- Chmp2a (charged multivesicular body protein 2A): (TS23, RNA in situ) PMID:21267068
- Ppp1r21: (TS23, RNA in situ) PMID:21267068
- Arhgap24: (TS23, RNA in situ) PMID:21267068
- Kcnab2: (TS23, RNA in situ) PMID:21267068
- Psma3: (TS23, RNA in situ) PMID:21267068
- Scrt2: (TS23, RNA in situ) PMID:21267068
- Pink1: (TS23, RNA in situ) PMID:21267068
- Sez6l2: (TS23, RNA in situ) PMID:21267068
- Dnajb2 (DnaJ heat shock protein family (Hsp40) member B2): (TS23, RNA in situ) PMID:21267068
- Atp1a2: (TS23, RNA in situ) PMID:21267068
- D930028M14Rik: (TS23, RNA in situ) PMID:21267068
- Olfm1: (TS23, RNA in situ) PMID:21267068; (TS16, RNA in situ) PMID:12385760
- Mir129-2: (TS23, RNA in situ) PMID:21267068
- Ivns1abp: (TS23, RNA in situ) PMID:21267068
- Vps33b: (TS23, RNA in situ) PMID:21267068
- Smim14: (TS23, RNA in situ) PMID:21267068
- Bace1 (beta-site APP cleaving enzyme 1): (TS21, RNA in situ) PMID:11032903
- B4galt6: (TS23, RNA in situ) PMID:21267068
- Atp6v1g1: (TS23, RNA in situ) PMID:21267068
- Ptdss1: (TS23, RNA in situ) PMID:21267068
- Mmd: (TS23, RNA in situ) PMID:21267068
- Kif5c: (TS23, RNA in situ) PMID:21267068
- Nudt11: (TS23, RNA in situ) PMID:21267068
- Bicd2: (TS23, RNA in situ) PMID:21267068
- Extl3: (TS23, RNA in situ) PMID:21267068
- Slc43a2: (TS23, RNA in situ) PMID:21267068
- Sema6d: (TS23, RNA in situ) PMID:21267068
- Tlx2: (TS16, RNA in situ) PMID:7747804; (TS23, RNA in situ) PMID:21267068; 1 more

Structure: glossopharyngeal ganglion
Identifier: EMAPA:16795
Parent terms: is a cranial ganglion
Child terms with annotated genes: inferior glossopharyngeal ganglion (63); superior glossopharyngeal ganglion (48)
